Classical-like Ehlers-Danlos syndrome type 1
Homo sapiens, Orphanet rare diseases and associated genes

A form of Ehlers-Danlos syndrome characterized by generalized joint hypermobility, skin hyperextensibility and easy bruising without atrophic scarring. Other common features include foot and hand deformities (piezogenic papules, pes planus, broad forefeet, brachydactyly, fragile and thin hand skin breaks or bruises easily), severe fatigue and neuromuscular symptoms including muscle weakness and myalgia.

Identifier: ORPHA:230839
Parent terms: is a Syndromic diaphragmatic or abdominal wall malformation; is a Ehlers-Danlos syndrome; is a Rare disease with dentinogenesis imperfecta; is a Syndromic diaphragmatic or thoracic malformation

Associated genes (1):
- TNXB (tenascin XB): disease-causing germline mutation(s), PMID:11642233
